# blood vessel maturation

Organism: Homo sapiens
Source: Gene Ontology annotations
Aspect: biological process
Evidence codes: IBA biological aspect of ancestor; IEA electronic annotation; IMP mutant phenotype; ISS sequence or structural similarity; TAS traceable author statement

A developmental process, independent of morphogenetic (shape) change, that is required for a blood vessel to attain its fully functional state.

Genes annotated directly (5):
- ACVRL1 (activin A receptor like type 1): involved in, TAS PMID:20406889
- DDIT3 (DNA damage inducible transcript 3): involved in, IEA
- LYL1 (LYL1 basic helix-loop-helix family member): involved in, IMP PMID:20418284
- RECK (reversion inducing cysteine rich protein with kazal motifs): involved in, IBA
- S1PR1 (sphingosine-1-phosphate receptor 1): involved in, ISS; IEA

Identifier: GO:0001955
Parent terms: is a anatomical structure maturation; part of blood vessel development
